Gene set: Jensen TISSUES
Species: Homo sapiens
Database: Enrichr library Enrichr Libraries Most Popular Genes
Set type: genes that appear most often in gene set libraries or data types
Resource: http://amp.pharm.mssm.edu/Enrichr

Genes (107):
- CCT8 (chaperonin containing TCP1 subunit 8)
- HMGA1 (high mobility group AT-hook 1)
- HSP90AB1 (heat shock protein 90 alpha family class B member 1)
- HNRNPU (heterogeneous nuclear ribonucleoprotein U)
- TNFRSF10B (TNF receptor superfamily member 10b)
- CALM2 (calmodulin 2)
- MMP2 (matrix metallopeptidase 2)
- NUCLEOLIN (nucleolin multifunctional protein)
- APEX1 (apurinic/apyrimidinic endodeoxyribonuclease 1)
- VCP (valosin containing protein)
- RPS3 (ribosomal protein S3)
- P4HB (prolyl 4-hydroxylase subunit beta)
- HIF1A (hypoxia inducible factor 1 subunit alpha)
- CLTC (clathrin heavy chain)
- YWHAZ (tyrosine 3-monooxygenase/tryptophan 5-monooxygenase activation protein zeta)
- XK (X-linked Kx blood group antigen, Kell and VPS13A binding protein)
- VEGFA (vascular endothelial growth factor A)
- CALM3 (calmodulin 3)
- SLC2A1 (solute carrier family 2 member 1)
- ANXA5 (annexin A5)
- NOTCH1 (notch receptor 1)
- GLUL (glutamate-ammonia ligase)
- CCT5 (chaperonin containing TCP1 subunit 5)
- CALR (calreticulin)
- EEF1D (eukaryotic translation elongation factor 1 delta)
- LARS1 (leucyl-tRNA synthetase 1)
- CTNNB1 (catenin beta 1)
- ADSL (adenylosuccinate lyase)
- CYCS (cytochrome c, somatic)
- SCP2 (sterol carrier protein 2)
- GSTP1 (glutathione S-transferase pi 1)
- CTSB (cathepsin B)
- PGAM1 (phosphoglycerate mutase 1)
- STAT3 (signal transducer and activator of transcription 3)
- MYC (MYC proto-oncogene, bHLH transcription factor)
- GUSB (glucuronidase beta)
- ICAM1 (intercellular adhesion molecule 1)
- ATP5F1A (ATP synthase F1 subunit alpha)
- SERBP1 (SERPINE1 mRNA binding protein 1)
- TGFB1 (transforming growth factor beta 1)
- HSP90AA1 (heat shock protein 90 alpha family class A member 1)
- HDAC1 (histone deacetylase 1)
- ENO2 (enolase 2)
- IL6 (interleukin 6)
- HSPA5 (heat shock protein family A (Hsp70) member 5)
- EEF1B2 (eukaryotic translation elongation factor 1 beta 2)
- NHERF1 (NHERF family PDZ scaffold protein 1)
- HNRNPA3 (heterogeneous nuclear ribonucleoprotein A3)
- EWSR1 (EWS RNA binding protein 1)
- PDIA3 (protein disulfide isomerase family A member 3)
- NDRG1 (N-myc downstream regulated 1)
- XRCC5 (X-ray repair cross complementing 5)
- ALB (albumin)
- HNRNPH1 (heterogeneous nuclear ribonucleoprotein H1)
- B2M (beta-2-microglobulin)
- VIM (vimentin)
- CD44 (CD44 molecule (IN blood group))
- TP53 (tumor protein p53)
- HSPD1 (heat shock protein family D (Hsp60) member 1)
- TIMP1 (TIMP metallopeptidase inhibitor 1)
- RHOA (ras homolog family member A)
- RPS5 (ribosomal protein S5)
- PHB2 (prohibitin 2)
- MDH1 (malate dehydrogenase 1)
- SPP1 (secreted phosphoprotein 1)
- HSPA4 (heat shock protein family A (Hsp70) member 4)
- CCT3 (chaperonin containing TCP1 subunit 3)
- AKT1 (AKT serine/threonine kinase 1)
- NPM1 (nucleophosmin 1)
- ENO1 (enolase 1)
- SPARC (secreted protein acidic and cysteine rich)
- RTN4 (reticulon 4)
- HNRNPA2B1 (heterogeneous nuclear ribonucleoprotein A2/B1)
- CANX (calnexin)
- PARP1 (poly(ADP-ribose) polymerase 1)
- TFRC (transferrin receptor)
- HSPA9 (heat shock protein family A (Hsp70) member 9)
- XRCC6 (X-ray repair cross complementing 6)
- HNRNPK (heterogeneous nuclear ribonucleoprotein K)
- YWHAQ (tyrosine 3-monooxygenase/tryptophan 5-monooxygenase activation protein theta)
- CASP3 (caspase 3)
- RPL5 (ribosomal protein L5)
- CALM1 (calmodulin 1)
- CDC42 (cell division cycle 42)
- PGRMC1 (progesterone receptor membrane component 1)
- PGK1 (phosphoglycerate kinase 1)
- PKM (pyruvate kinase M1/2)
- ITGB1 (integrin subunit beta 1)
- RACK1 (receptor for activated C kinase 1)
- CDH1 (cadherin 1)
- TPT1 (tumor protein, translationally-controlled 1)
- HRAS (HRas proto-oncogene, GTPase)
- EIF4G2 (eukaryotic translation initiation factor 4 gamma 2)
- FTH1 (ferritin heavy chain 1)
- LDHA (lactate dehydrogenase A)
- CASP9 (caspase 9)
- CDKN1A (cyclin dependent kinase inhibitor 1A)
- CD34 (CD34 molecule)
- POLR2B (RNA polymerase II subunit B)
- CD4 (CD4 molecule)
- HSPA8 (heat shock protein family A (Hsp70) member 8)
- NONO (non-POU domain containing octamer binding)
- PPA1 (inorganic pyrophosphatase 1)
- PPIG (peptidylprolyl isomerase G)
- MCL1 (MCL1 apoptosis regulator, BCL2 family member)
- TPI1 (triosephosphate isomerase 1)
- HNRNPC (heterogeneous nuclear ribonucleoprotein C)
